autosomal recessive nonsyndromic deafness 44
Homo sapiens, Alliance of Genome Resources disease annotations

An autosomal recessive nonsyndromic deafness that has material basis in mutation in the ADCY1 gene on chromosome 7p12.

Identifier: DOID:0110501
Synonyms: ADCY1-RELATED CONDITION; autosomal recessive deafness 44; AUTOSOMAL RECESSIVE NONSYNDROMIC HEARING LOSS 44; DFNB44
Parent terms: is a autosomal recessive nonsyndromic deafness
Evidence codes: IAGP association of genotype and phenotype

Associated genes (1):
- ADCY1 (adenylate cyclase 1): implicated, IAGP
